Organism: Homo sapiens
Source: Enrichr library Rummagene signatures
Set type: gene sets mined from supplementary tables of open-access papers
Resource: https://rummagene.com/

Labelled up (635):
A4GALT, ABAT, ABCA12, ABCG1, ACE2, ACER2, ADAMTSL4, ADGRF1, ADGRF4, ADRB2, AGT, AJUBA, AK8, AKR1B10, AKR1B15, AKR1C1, AKR1C2, AKR1C3, AKR1C4, ALDH3A1, ALDH3B2, ALKAL1, ALOX15B, ALPK3, AMOTL1,
ANK3, ANKRD65, ANKUB1, ANXA10, ANXA8, ANXA8L1, APOBEC3B, APOBEC3D, APOBEC3F, APOBEC3G, APOBEC3H, AQP3, AREG, ARHGAP23, ARHGAP30, ARHGAP40, ARHGEF37, ARHGEF4, ARL4D, ARRDC2, ARTN, ASPG, ASPRV1, ASS1, ATG9B,
ATP10D, ATP1A3, B3GNT7, B3GNT8, BAG3, BARX2, BATF2, BCAT1, BDKRB1, BDKRB2, BLCAP, BTG2, C3, CA12, CA2, CACNB4, CALD1, CALML3, CASP1, CBX6, CCDC69, CCR6, CD200, CD82, CDC42EP1,
CDH1, CDH3, CDKL5, CEBPA, CELSR1, CELSR2, CFAP20DC, CFH, CHAC1, CHST2, CISH, CLCF1, CLDN1, CLDN16, CLDN23, CLDN4, CLEC4E, CLTRN, CMPK2, COL12A1, COL27A1, COL4A1, COL4A5, COL4A6, COL7A1,
CORO2A, CRABP2, CRCT1, CRLF2, CRNN, CRP, CSTA, CSTB, CTSE, CTSH, CTSL, CTSS, CTSV, CXCL14, CYP4F11, CYP4F12, CYP4F2, CYP4F3, CYS1, DAB2IP, DAPL1, DCUN1D3, DENND2C, DHRS13, DHRS3,
DHRS9, DLL4, DMBT1, DNAH3, DNAJB13, DQX1, DSE, DSG3, DSP, DUOX1, DUSP7, DYSF, ECM1, EDARADD, EFEMP1, EFNA1, EFNB1, EMX1, EN1, EPAS1, EPHB3, EPN3, EPS8L1, ETS2, EXOC6B,
F2RL1, FAM25A, FAM25C, FAM25G, FAM3D, FAM53B, FAT2, FBLN1, FBXL18, FBXO39, FEZ1, FGD2, FGFBP1, FGFR3, FHL1, FLOT2, FOSL2, FOXC1, FRMD6, FSCN1, FST, FUT4, FXYD3, GAL3ST4, GAS6,
GCNT3, GDF15, GGT6, GIMAP8, GINS3, GJA1, GJB4, GJB5, GJB6, GLI3, GLUL, GM2A, GNA15, GNE, GPC1, GPR153, GPR157, GPR15LG, GPR161, GPR176, GPR87, GPX2, GRHL1, GRHL3, GRM5,
GSDMC, GSDME, GUCA2B, GUCY1A1, GUCY1B1, HAP1, HAS3, HBEGF, HCAR1, HCAR2, HCAR3, HECW2, HEG1, HELZ2, HERC6, HES2, HGD, HLA-DQB1, HLA-DQB2, HOMER2, HOMEZ, HOPX, HR, HS6ST1, HSPB1,
HTR7, HUNK, IER5, IFI44L, IFIT1, IFIT1B, IFIT3, IHH, IL13RA2, IL16, IL1A, IL1B, IL1RAP, IL1RN, IL20RB, IL33, IL36B, IL36G, IL36RN, INKA1, INPP5D, INSC, INTS3, IRAK3, IRF5,
IRF6, ITGA1, ITM2B, ITPKC, JAG2, JUP, KCNE3, KCNH8, KCNK15, KCTD12, KCTD15, KLF7, KLHDC7B, KLK10, KLK11, KLK12, KLK13, KLK5, KLK6, KLK7, KLK8, KPNA7, KPRP, KREMEN1, KRT13,
KRT14, KRT15, KRT16, KRT17, KRT23, KRT32, KRT4, KRT5, KRT6A, KRT6B, KRT6C, KRT78, KRT9, KRTDAP, LAD1, LAMP3, LAPTM5, LARGE2, LCE1B, LCE1C, LCE1E, LCE3A, LCE3B, LCE3C, LCE3D,
LCE3E, LCP1, LEFTY1, LGALS7, LGALS7B, LGALS9, LGALS9B, LGALS9C, LHFPL6, LIPK, LMO2, LMTK2, LPAR1, LPAR3, LPAR6, LPCAT2, LRIG3, LRP1, LRP4, LRRC8A, LSP1, LSR, LURAP1L, LUZP2, LY6D,
LYNX1, LYNX1-SLURP2, LYPD3, LYPD5, MAB21L4, MACROD2, MAF, MAOA, MARK1, MATN2, MCC, MCTP2, MDGA1, MEF2A, MEIS3, MEIS3P1, MEIS3P2, METRNL, MFAP5, MFSD2A, MGARP, MICAL2, MICALL1, MIMS2, MMP1,
MMP10, MMP14, MMP28, MMP9, MNDA, MPP7, MREG, MT1X, MT2A, MTCL3, MTSS1, MUC16, MUC17, MUC2, MUC20, MX1, MX2, MXD1, MYCL, MYCLP1, MYH11, MYO10, MYO1B, NCALD, NCF1,
NCF1B, NCF1C, NDRG2, NDST1, NEB, NECTIN1, NECTIN2, NECTIN4, NEFL, NEURL1, NFASC, NIPAL4, NOS3, NOTCH3, NPBWR1, NSG1, NUAK2, NUDT10, NUDT11, NXN, NXPH4, OAS2, OAS3, OASL, OLFM4,
OR4C6, OVOL1, P2RX6, P2RY1, PADI1, PALMD, PAOX, PC, PCDHGC3, PDGFRA, PELI1, PGBD5, PHLDA3, PHLDB2, PI4K2A, PIM1, PITX1, PKP1, PLA2G4A, PLA2G4E, PLA2G4F, PLAT, PLAUR, PLCG2, PLEKHG5,
PLEKHH2, PLLP, PLXNA1, PLXNA2, PORCN, POU2AF3, PPARD, PPBP, PPFIBP2, PPL, PPP1R13L, PPP1R14C, PPP2R2B, PRDM1, PROM2, PRR5L, PRSS8, PSTPIP2, PTGES, PTGS2, PTH1R, PTHLH, PTPN13, PTPRU, PXDN,
PYHIN1, RAB11FIP1, RAB38, RAB3D, RAB7B, RAET1E, RAET1G, RAET1L, RAP2B, RCSD1, RDH12, RGS16, RGS4, RHCG, RHOV, RIMBP3, RIMBP3B, RIMBP3C, RIMKLB, RLBP1, RNASET2, RND1, RND3, RNF144B, RNF152,
RNF186, ROS1, RPTN, RRAD, RRBP1, RSAD2, RTP4, S100A14, S100A2, S100A8, S100A9, S1PR5, SAA1, SAA2, SACK1A, SACK1F, SAMD9L, SBSN, SDC1, SDCBP2, SDCCAG8, SEMA3F, SEMA4A, SEMA5A, SERINC2,
SERPINB2, SERPINE1, SERPINF1, SERPING1, SETBP1, SFN, SH3BP1, SH3PXD2A, SH3TC1, SHC4, SHF, SLC10A2, SLC15A3, SLC1A3, SLC26A9, SLC2A12, SLC2A9, SLC36A1, SLC37A2, SLC40A1, SLC44A5, SLC5A1, SLC6A14, SLC6A8, SLC7A5,
SLC9A1, SLIT1, SLPI, SNAI2, SNCG, SNN, SNX18, SOD3, SOWAHB, SOX6, SOX7, SPATA18, SPINK1, SPOCK3, SPRR1A, SPRR1B, SPRR2A, SPRR2B, SPRR2D, SPRR2E, SPRR2F, SPRR2G, SPRR3, SPRR4, SRC,
SRGAP3, SRPX2, SRRM3, SSH1, ST6GALNAC2, STARD5, STEAP4, STING1, STOM, STON2, STXBP6, SULT1E1, SULT2B1, SYNPO, SYNPO2L, SYT14, TACR2, TACSTD2, TENM2, TGM1, TGM3, THBS1, THEMIS2, THRB, TLE4,
TLL1, TM4SF20, TMCC3, TMEM154, TMEM221, TMEM253, TMEM40, TMEM45A, TMEM86A, TMEM98, TMPRSS2, TMPRSS3, TMPRSS4, TNFAIP6, TNFRSF21, TNFSF10, TNFSF11, TNNT2, TNNT3, TOM1L2, TP53INP2, TP63, TRABD2B, TRAF3IP3, TRIM29,
TRPV4, TTC39A, TTC9, TYMP, UBE2L6, UBR7, UCP2, UGT1A10, UGT1A6, UGT1A7, UGT1A8, UGT1A9, ULBP1, ULBP2, ULBP3, UNC5B, UPK2, USP28, UST, VANGL2, VGLL1, VSNL1, VTCN1, VWF, WFDC2,
WNT9A, XYLT1, ZFP92, ZNF185, ZNF219, ZNF362, ZNF365, ZNF385A, ZNF750, ZPLD1

Set: PMC7200154-elife-53381-supp3.xlsx-Human Cancer Cells Sig UP-GeneID
Study: PMC7200154
